Organism: Caenorhabditis elegans
Source: Alliance of Genome Resources curated wild-type expression

Genes expressed here (1):
- egl-5 (Homeobox protein egl-5): (Nematoda Life Stage, in situ reporter) PMID:12791273; (Nematoda Life Stage, immunohistochemistry) PMID:10049576

Structure: V6L.ppp
post-embryonic cell of pedigree V6L.ppp
Identifier: WBbt:0007500
Parent terms: is a post-embryonic cell
